Organism: Homo sapiens
Source: miEAA, NPInter mature

microRNAs (18):
- hsa-miR-497-3p
- hsa-miR-3190-5p
- hsa-miR-374b-3p
- hsa-miR-29a-3p
- hsa-miR-196a-3p
- hsa-miR-1184
- hsa-miR-224-3p
- hsa-miR-27b-3p
- hsa-miR-3134
- hsa-miR-1301-3p
- hsa-miR-139-3p
- hsa-miR-576-3p
- hsa-miR-29c-3p
- hsa-miR-582-3p
- hsa-miR-29b-2-5p
- hsa-miR-580-3p
- hsa-miR-191-3p
- hsa-miR-1253

microRNA set: NPPA
